Organism: Homo sapiens
Source: Harmonizome dataset COMPARTMENTS Text-mining Protein Localization Evidence Scores
Set type: cellular component
Association: protein-cellular component associations from automated text-mining of biomedical literature
Measurement: association by text-mining

Genes (203):
SDC1, MUC16, ALB, SIGLEC11, FTL, FTH1, MUC1, CEACAM7, DEFB126, MUC7, HPSE, MUC4, ITIH2, MUC17, SOD3, GPC1, MUC5B, ZP1, ZG16, THBD, MSLNL, MUC12, ZP4, C1GALT1, MGAT4C,
SERPINC1, TFPI, RARA, NDST1, LGALS7, MUC2, MUC13, ZP2, HTRA3, CD44, SERPINE1, GYPE, VWF, SIRPB1, ITIH1, CPN1, KLK3, VEGFA, SOD2, IMPG2, ST3GAL1, CEACAM1, PLAT, LALBA, MUC20,
FCGBP, MINPP1, PROCR, ABO, CEACAM6, TREM2, SI, SELPLG, ISX, PMM1, TICAM2, ST3GAL2, ALPG, ALPP, ALPL, KNG1, TEX101, MUC15, NDST2, HYAL2, RRBP1, TMPRSS15, ANXA13, TGFB1, CADM1,
AQP10, SELL, ANGPT2, CHST11, SPN, LYZ, GMDS, SELP, ITIH3, AK2, IGHG1, TNF, NOS3, BCAN, PRPS2, CD209, CDK2AP1, HABP2, UGP2, PRPS1, F2, MUC6, SPDEF, HELLS, SDC2,
ACP3, TNFAIP6, SLC4A11, CD79A, ESAM, ACE, EFHC1, LGALS3, IL6, MLEC, GLB1, CXADR, F3, MBTPS1, BEND3, LENEP, CYP11B2, PRB3, MMAA, ST3GAL4, TSPO, SIX4, PRRC2A, MAML2, INS,
CDH3, ELP1, BTF3, DEFB1, C5AR1, STAP2, TNFSF13B, CHST3, PTPRO, ANGPT1, ZNF135, CD40LG, CAT, FN1, ITIH4, APOE, WTIP, LCT, CNTN3, CAMP, AVP, SULF1, LAP3, GALE, AGR2,
MGAM, ABCA2, EML1, LRBA, SERPINF2, LAX1, PRCC, NDUFS2, C3, ADAM15, CASD1, UGDH, PRG4, CLPX, COL5A1, TG, ADAM9, KLK15, CPSF3, ADAMTS3, TNFRSF11A, CLPB, DPT, ADAMTS2, CHRM3,
MLANA, ANOS1, SUMF2, TLR4, FBN2, TLR9, CD4, AMD1, LTA, CLPP, PRDX1, COL3A1, SYNPO, VIP, CCL4, LRP5, TYRP1, AKT2, FLNC, LY96, CRP, TLR2, DCT, MMP2, REN,
FGF1, PCNA, CD163

Gene list: glycocalyx
A viscous, carbohydrate rich layer at the outermost periphery of a cell. (Gene Ontology, GO_0030112)
